Adult neuronal stem cell, Brain
Homo sapiens, CellMarker 2.0

Papers: Troy/Tnfrsf19 marks epidermal cells that govern interfollicular epidermal renewal and cornification. Stem cell reports 2021 (PMID 34358453)
Tissue: Brain
Condition: normal

Marker genes (1):
- TNFRSF19 (TNF receptor superfamily member 19): reported as TROY; experiment (PMID 34358453)
